Disease: non-syndromic X-linked intellectual disability 99
Species: Danio rerio
Database: Alliance of Genome Resources disease annotations
Description: A non-syndromic X-linked intellectual disability characterized by developmental delay, hypotonia, and variable behavioral abnormalities that has material basis in hemizygous mutation in the USP9X gene on chromosome Xp11.4.
Identifier: DOID:0112026
Synonyms: MRX99; XLID99; X-linked intellectual developmental disorder 99; X-linked intellectual disability 99; X-linked mental retardation 99
Parent terms: is a non-syndromic X-linked intellectual disability; is a X-linked recessive disease
Evidence codes: IEA electronic annotation

Associated genes (1):
- usp9 (ubiquitin specific peptidase 9): implicated via orthology, IEA based on USP9X (Hsa)
